microRNA set: catalytic activity
Species: Homo sapiens
Database: miEAA, miRPathDB GO Molecular function mature

microRNAs (60):
hsa-miR-152-3p, hsa-miR-8080, hsa-miR-34a-5p, hsa-miR-214-3p, hsa-let-7b-5p, hsa-miR-451a, hsa-miR-29c-5p, hsa-miR-675-5p, hsa-miR-484, hsa-miR-125a-5p, hsa-miR-99a-5p, hsa-miR-222-3p, hsa-miR-146a-5p, hsa-miR-199a-5p, hsa-miR-16-5p, hsa-miR-21-5p, hsa-miR-210-3p, hsa-miR-30c-5p, hsa-miR-429, hsa-miR-744-5p, hsa-miR-100-5p, hsa-miR-96-5p, hsa-miR-215-5p, hsa-miR-422a, hsa-miR-29b-3p,
hsa-miR-196b-3p, hsa-miR-140-5p, hsa-miR-6730-3p, hsa-miR-615-3p, hsa-miR-346, hsa-miR-155-5p, hsa-miR-193b-3p, hsa-miR-205-5p, hsa-miR-26a-5p, hsa-miR-1-3p, hsa-miR-92a-3p, hsa-miR-186-5p, hsa-miR-494-3p, hsa-miR-183-5p, hsa-miR-26b-5p, hsa-miR-29a-3p, hsa-miR-208b-3p, hsa-miR-218-5p, hsa-miR-148a-3p, hsa-miR-30a-5p, hsa-miR-125b-5p, hsa-miR-106b-3p, hsa-miR-17-5p, hsa-miR-19a-3p, hsa-miR-203a-3p,
hsa-miR-126-3p, hsa-miR-145-5p, hsa-miR-518c-3p, hsa-miR-200c-3p, hsa-miR-192-5p, hsa-miR-487b-3p, hsa-miR-200b-3p, hsa-miR-208a-3p, hsa-miR-206, hsa-miR-15a-5p
